Gene list: RSF complex
Species: Homo sapiens
Database: Enrichr library Jensen COMPARTMENTS
Set type: proteins located in a subcellular compartment
Resource: http://compartments.jensenlab.org/

Genes (53):
AQP3, BAZ1A, CCKAR, CCL27, CCNE1, CENPS, CLPS, CNGB1, CPE, CPQ, CTRB1, CXCL11, CYC1, EDNRA, EHMT2, EPHA3, EXT2, FANCD2, FANCI, FES, IL1B, IPO4, KAT5, LEPR, MAEA,
MAF, MMP1, MMP3, MMP8, MT3, PDGFRA, PHF12, PPAN, PRDM10, PRSS1, PRSS3, PRSS58, PTGIR, PTS, QPRT, RET, RPA2, RSF1, SLC13A2, SLC35D2, SMARCA1, SMARCA5, STN1, STRA13, SUV39H1,
TFCP2, TFRC, VCAN
